# PD233709

Organism: Homo sapiens
Source: Probes & Drugs

Targets (5):
- HTT (huntingtin): biochemical pActivity 5.0
- KDM4E (lysine demethylase 4E): biochemical pActivity 5.0
- LMNA (lamin A/C): biochemical pActivity 5.5
- MAPT (microtubule associated protein tau): biochemical pActivity 5.1
- RORC (RAR related orphan receptor C): biochemical pActivity 5.38
